# dITP diphosphatase activity

Organism: Caenorhabditis elegans
Source: Gene Ontology annotations
Aspect: molecular function
Evidence codes: IBA biological aspect of ancestor; IEA electronic annotation

Catalysis of the reaction: dITP + H2O = dIMP + H+ + diphosphate.

Genes annotated directly (1):
- hap-1 (Inosine triphosphate pyrophosphatase): enables, IBA; IEA

Identifier: GO:0035870
Synonyms: 2'-deoxyinosine-5'-triphosphate pyrophosphohydrolase activity; deoxyinosine triphosphate pyrophosphatase activity; dITP pyrophosphatase activity
Parent terms: is a nucleoside triphosphate diphosphatase activity
